Organism: Homo sapiens
Source: miEAA, GO Annotations indirect mature

microRNAs (431):
hsa-let-7b-5p, hsa-let-7c-3p, hsa-miR-1-3p, hsa-miR-101-3p, hsa-miR-103a-3p, hsa-miR-106a-5p, hsa-miR-106b-5p, hsa-miR-107, hsa-miR-1185-1-3p, hsa-miR-1185-2-3p, hsa-miR-1185-5p, hsa-miR-1193, hsa-miR-1206, hsa-miR-122-5p, hsa-miR-1228-3p, hsa-miR-1234-3p, hsa-miR-1236-3p, hsa-miR-1237-3p, hsa-miR-124-3p, hsa-miR-1248, hsa-miR-1249-5p, hsa-miR-1252-3p, hsa-miR-1264, hsa-miR-1266-5p, hsa-miR-127-5p,
hsa-miR-1272, hsa-miR-1273h-5p, hsa-miR-1277-3p, hsa-miR-1277-5p, hsa-miR-128-3p, hsa-miR-1284, hsa-miR-1285-3p, hsa-miR-1290, hsa-miR-1292-3p, hsa-miR-1293, hsa-miR-1297, hsa-miR-1301-3p, hsa-miR-1304-3p, hsa-miR-1307-3p, hsa-miR-130a-3p, hsa-miR-130b-3p, hsa-miR-130b-5p, hsa-miR-1322, hsa-miR-1323, hsa-miR-135a-5p, hsa-miR-135b-5p, hsa-miR-136-5p, hsa-miR-140-3p, hsa-miR-142-5p, hsa-miR-143-5p,
hsa-miR-147b-3p, hsa-miR-149-3p, hsa-miR-150-5p, hsa-miR-1538, hsa-miR-15a-5p, hsa-miR-15b-5p, hsa-miR-16-5p, hsa-miR-17-5p, hsa-miR-1827, hsa-miR-183-5p, hsa-miR-185-5p, hsa-miR-186-3p, hsa-miR-1909-3p, hsa-miR-190a-3p, hsa-miR-1915-5p, hsa-miR-193b-5p, hsa-miR-194-5p, hsa-miR-195-5p, hsa-miR-196a-3p, hsa-miR-1976, hsa-miR-203a-3p, hsa-miR-203a-5p, hsa-miR-206, hsa-miR-208a-5p, hsa-miR-208b-5p,
hsa-miR-20a-3p, hsa-miR-20a-5p, hsa-miR-20b-5p, hsa-miR-21-5p, hsa-miR-211-3p, hsa-miR-216a-3p, hsa-miR-218-5p, hsa-miR-221-3p, hsa-miR-222-5p, hsa-miR-223-5p, hsa-miR-2355-5p, hsa-miR-24-3p, hsa-miR-25-3p, hsa-miR-26a-5p, hsa-miR-26b-5p, hsa-miR-27a-3p, hsa-miR-27a-5p, hsa-miR-27b-3p, hsa-miR-298, hsa-miR-29a-5p, hsa-miR-301a-3p, hsa-miR-301b-3p, hsa-miR-302a-3p, hsa-miR-302b-3p, hsa-miR-302c-3p,
hsa-miR-302d-3p, hsa-miR-302e, hsa-miR-3074-5p, hsa-miR-30b-3p, hsa-miR-30c-1-3p, hsa-miR-30c-2-3p, hsa-miR-30c-5p, hsa-miR-3136-5p, hsa-miR-3143, hsa-miR-3150b-3p, hsa-miR-3151-3p, hsa-miR-3152-3p, hsa-miR-3158-5p, hsa-miR-3163, hsa-miR-3167, hsa-miR-3170, hsa-miR-3183, hsa-miR-3187-5p, hsa-miR-3192-3p, hsa-miR-3199, hsa-miR-32-3p, hsa-miR-32-5p, hsa-miR-3202, hsa-miR-320a-3p, hsa-miR-320b,
hsa-miR-320c, hsa-miR-320d, hsa-miR-320e, hsa-miR-323a-5p, hsa-miR-324-3p, hsa-miR-325, hsa-miR-328-5p, hsa-miR-329-3p, hsa-miR-330-3p, hsa-miR-331-3p, hsa-miR-33b-3p, hsa-miR-34a-5p, hsa-miR-3612, hsa-miR-3613-3p, hsa-miR-3614-3p, hsa-miR-3619-3p, hsa-miR-362-3p, hsa-miR-363-3p, hsa-miR-3646, hsa-miR-365a-5p, hsa-miR-365b-5p, hsa-miR-3666, hsa-miR-367-3p, hsa-miR-3681-3p, hsa-miR-3682-3p,
hsa-miR-3685, hsa-miR-3688-5p, hsa-miR-3689a-3p, hsa-miR-3689b-3p, hsa-miR-3689c, hsa-miR-369-3p, hsa-miR-371a-3p, hsa-miR-371b-3p, hsa-miR-372-3p, hsa-miR-373-3p, hsa-miR-374a-5p, hsa-miR-374b-3p, hsa-miR-374b-5p, hsa-miR-374c-5p, hsa-miR-375-3p, hsa-miR-379-3p, hsa-miR-380-3p, hsa-miR-382-5p, hsa-miR-384, hsa-miR-3919, hsa-miR-3934-5p, hsa-miR-3935, hsa-miR-3941, hsa-miR-3944-5p, hsa-miR-410-3p,
hsa-miR-411-3p, hsa-miR-424-5p, hsa-miR-4257, hsa-miR-4263, hsa-miR-4269, hsa-miR-4270, hsa-miR-4274, hsa-miR-4279, hsa-miR-4284, hsa-miR-4295, hsa-miR-4306, hsa-miR-432-3p, hsa-miR-4325, hsa-miR-4422, hsa-miR-4429, hsa-miR-4434, hsa-miR-4438, hsa-miR-4439, hsa-miR-4441, hsa-miR-4465, hsa-miR-4468, hsa-miR-4473, hsa-miR-448, hsa-miR-4483, hsa-miR-4495,
hsa-miR-4510, hsa-miR-4513, hsa-miR-4516, hsa-miR-4517, hsa-miR-4518, hsa-miR-4519, hsa-miR-4524a-5p, hsa-miR-4524b-5p, hsa-miR-4534, hsa-miR-454-3p, hsa-miR-4635, hsa-miR-4638-5p, hsa-miR-4644, hsa-miR-4671-3p, hsa-miR-4684-5p, hsa-miR-4691-5p, hsa-miR-4695-5p, hsa-miR-4722-3p, hsa-miR-4722-5p, hsa-miR-4723-3p, hsa-miR-4724-3p, hsa-miR-4728-5p, hsa-miR-4731-5p, hsa-miR-4735-5p, hsa-miR-4740-3p,
hsa-miR-4745-3p, hsa-miR-4747-5p, hsa-miR-4762-3p, hsa-miR-4769-3p, hsa-miR-4772-3p, hsa-miR-4779, hsa-miR-4784, hsa-miR-4789-5p, hsa-miR-4793-5p, hsa-miR-483-5p, hsa-miR-484, hsa-miR-497-5p, hsa-miR-498-5p, hsa-miR-5004-3p, hsa-miR-5009-3p, hsa-miR-500a-3p, hsa-miR-5011-5p, hsa-miR-503-5p, hsa-miR-5089-5p, hsa-miR-511-3p, hsa-miR-512-3p, hsa-miR-513a-5p, hsa-miR-515-3p, hsa-miR-5189-5p, hsa-miR-5196-5p,
hsa-miR-519d-3p, hsa-miR-519e-3p, hsa-miR-520a-3p, hsa-miR-520b-3p, hsa-miR-520c-3p, hsa-miR-520d-3p, hsa-miR-520e-3p, hsa-miR-520f-5p, hsa-miR-520g-3p, hsa-miR-520h, hsa-miR-526b-3p, hsa-miR-543, hsa-miR-548a-5p, hsa-miR-548ab, hsa-miR-548ac, hsa-miR-548ad-3p, hsa-miR-548ad-5p, hsa-miR-548ae-3p, hsa-miR-548ae-5p, hsa-miR-548ah-3p, hsa-miR-548aj-3p, hsa-miR-548ak, hsa-miR-548am-3p, hsa-miR-548am-5p, hsa-miR-548ap-5p,
hsa-miR-548aq-3p, hsa-miR-548aq-5p, hsa-miR-548ar-5p, hsa-miR-548as-5p, hsa-miR-548au-5p, hsa-miR-548av-5p, hsa-miR-548ay-5p, hsa-miR-548b-5p, hsa-miR-548bb-3p, hsa-miR-548bb-5p, hsa-miR-548c-5p, hsa-miR-548d-3p, hsa-miR-548d-5p, hsa-miR-548h-3p, hsa-miR-548h-5p, hsa-miR-548i, hsa-miR-548j-3p, hsa-miR-548j-5p, hsa-miR-548k, hsa-miR-548l, hsa-miR-548o-3p, hsa-miR-548o-5p, hsa-miR-548w, hsa-miR-548x-3p, hsa-miR-548y,
hsa-miR-548z, hsa-miR-5581-3p, hsa-miR-5582-5p, hsa-miR-5583-3p, hsa-miR-5589-5p, hsa-miR-559, hsa-miR-5590-3p, hsa-miR-5590-5p, hsa-miR-5683, hsa-miR-5690, hsa-miR-5692b, hsa-miR-5692c, hsa-miR-5694, hsa-miR-5703, hsa-miR-576-3p, hsa-miR-576-5p, hsa-miR-582-5p, hsa-miR-589-3p, hsa-miR-591, hsa-miR-603, hsa-miR-605-5p, hsa-miR-6081, hsa-miR-612, hsa-miR-6127, hsa-miR-6129,
hsa-miR-613, hsa-miR-6130, hsa-miR-6132, hsa-miR-6133, hsa-miR-619-5p, hsa-miR-624-3p, hsa-miR-627-3p, hsa-miR-646, hsa-miR-650, hsa-miR-6504-3p, hsa-miR-6506-5p, hsa-miR-6512-3p, hsa-miR-6514-5p, hsa-miR-6515-3p, hsa-miR-6516-3p, hsa-miR-652-3p, hsa-miR-655-3p, hsa-miR-660-3p, hsa-miR-661, hsa-miR-6715b-5p, hsa-miR-6716-5p, hsa-miR-6720-3p, hsa-miR-6720-5p, hsa-miR-6722-3p, hsa-miR-6727-3p,
hsa-miR-6731-5p, hsa-miR-6741-3p, hsa-miR-6743-3p, hsa-miR-6747-3p, hsa-miR-6749-3p, hsa-miR-6754-5p, hsa-miR-6758-5p, hsa-miR-6760-5p, hsa-miR-6769b-3p, hsa-miR-6770-5p, hsa-miR-6778-3p, hsa-miR-6779-5p, hsa-miR-6780a-5p, hsa-miR-6785-5p, hsa-miR-6788-5p, hsa-miR-6792-3p, hsa-miR-6797-5p, hsa-miR-6799-5p, hsa-miR-6800-3p, hsa-miR-6804-3p, hsa-miR-6807-5p, hsa-miR-6808-5p, hsa-miR-6817-5p, hsa-miR-6823-5p, hsa-miR-6825-5p,
hsa-miR-6835-3p, hsa-miR-6836-5p, hsa-miR-6838-5p, hsa-miR-6843-3p, hsa-miR-6847-5p, hsa-miR-6848-3p, hsa-miR-6849-3p, hsa-miR-6853-3p, hsa-miR-6855-3p, hsa-miR-6855-5p, hsa-miR-6856-5p, hsa-miR-6857-3p, hsa-miR-6860, hsa-miR-6868-3p, hsa-miR-6872-3p, hsa-miR-6873-5p, hsa-miR-6878-5p, hsa-miR-6883-5p, hsa-miR-6884-3p, hsa-miR-6885-3p, hsa-miR-6885-5p, hsa-miR-6890-3p, hsa-miR-6893-5p, hsa-miR-7-5p, hsa-miR-7106-5p,
hsa-miR-7107-5p, hsa-miR-7151-3p, hsa-miR-7151-5p, hsa-miR-7152-5p, hsa-miR-7155-5p, hsa-miR-7515, hsa-miR-765, hsa-miR-766-5p, hsa-miR-7843-3p, hsa-miR-7977, hsa-miR-802, hsa-miR-8052, hsa-miR-8054, hsa-miR-8076, hsa-miR-8082, hsa-miR-8085, hsa-miR-8485, hsa-miR-876-5p, hsa-miR-887-5p, hsa-miR-889-5p, hsa-miR-891a-3p, hsa-miR-9-3p, hsa-miR-9-5p, hsa-miR-92a-3p, hsa-miR-92b-3p,
hsa-miR-93-5p, hsa-miR-937-5p, hsa-miR-939-3p, hsa-miR-940, hsa-miR-942-5p, hsa-miR-9500

microRNA set: F-actin capping protein complex (GO:0008290)
